Organism: Homo sapiens
Source: Harmonizome dataset DGIdb Drug Targets 2026
Set type: drug
Association: protein-drug associations by data aggregation and curation
Measurement: association by data aggregation

Genes (12):
- HSD3B7 (hydroxy-delta-5-steroid dehydrogenase, 3 beta- and steroid delta-isomerase 7)
- DHCR7 (7-dehydrocholesterol reductase)
- AKR1D1 (aldo-keto reductase family 1 member D1)
- AMACR (alpha-methylacyl-CoA racemase)
- HSD3B2 (hydroxy-delta-5-steroid dehydrogenase, 3 beta- and steroid delta-isomerase 2)
- CYP7A1 (cytochrome P450 family 7 subfamily A member 1)
- FECH (ferrochelatase)
- ABCB11 (ATP binding cassette subfamily B member 11)
- CYP27A1 (cytochrome P450 family 27 subfamily A member 1)
- PLA2G1B (phospholipase A2 group IB)
- GPBAR1 (G protein-coupled bile acid receptor 1)
- CES1 (carboxylesterase 1)

Gene set: CHOLIC ACID
A bile acid that is 5beta-cholan-24-oic acid bearing three alpha-hydroxy substituents at position 3, 7 and 12. (Chemical Entities of Biological Interest Ontology, CHEBI_16359)
Link: https://dgidb.org/results?searchType=drug&searchTerms=CHOLIC ACID
